Disease: Gallbladder Disease 1
Species: Xenopus tropicalis
Database: Alliance of Genome Resources disease annotations
Identifier: DOID:9004618
Synonyms: CHOLELITHIASIS, LOW PHOSPHOLIPID-ASSOCIATED; GBD1; LPAC
Parent terms: is a gallbladder disease; is a Gallstones
Evidence codes: IEA electronic annotation

Associated genes (1):
- pot1 (protection of telomeres 1): marker via orthology, IEA based on POT1 (Hsa)
